# translational frameshifting

Organism: Homo sapiens
Source: miEAA, miRPathDB GO Biological process mature

microRNAs (26):
- hsa-miR-100-5p
- hsa-miR-1238-5p
- hsa-miR-1255a
- hsa-miR-1255b-5p
- hsa-miR-1296-3p
- hsa-miR-1343-5p
- hsa-miR-25-3p
- hsa-miR-3144-5p
- hsa-miR-3150a-3p
- hsa-miR-3175
- hsa-miR-3616-3p
- hsa-miR-424-3p
- hsa-miR-4464
- hsa-miR-4748
- hsa-miR-4758-5p
- hsa-miR-491-5p
- hsa-miR-495-3p
- hsa-miR-548aa
- hsa-miR-548ad-3p
- hsa-miR-548ap-3p
- hsa-miR-548t-3p
- hsa-miR-5688
- hsa-miR-6763-5p
- hsa-miR-765
- hsa-miR-8065
- hsa-miR-939-5p
